Organism: Bos taurus
Source: Gene Ontology annotations
Aspect: molecular function
Evidence codes: IBA biological aspect of ancestor; IEA electronic annotation; ISS sequence or structural similarity

Genes annotated directly (1):
- TDH: enables, IEA; ISS; IBA

GO term: L-threonine 3-dehydrogenase activity
Catalysis of the reaction: L-threonine + NAD+ = (2S)-2-amino-3-oxobutanoate + NADH + H+.
Identifier: GO:0008743
Parent terms: is a oxidoreductase activity, acting on the CH-OH group of donors, NAD or NADP as acceptor
